Pathway: altered Erk5 MAPK signaling pathway
Species: Rattus norvegicus
Database: Rat Genome Database Pathway Ontology annotations
Identifier: PW:0000604
Parent terms: is a altered mitogen activated protein kinase pathway; is a Erk5 MAPK signaling pathway
Evidence codes: ISO sequence orthology

Genes annotated directly (2):
- Map2k5 (mitogen activated protein kinase kinase 5): ISO PMID:16376520
- Mapk7 (mitogen-activated protein kinase 7): ISO PMID:16376520
